Organism: Drosophila melanogaster
Source: Gene Ontology annotations
Aspect: molecular function
Evidence codes: IBA biological aspect of ancestor; IDA direct assay; IEA electronic annotation; TAS traceable author statement

Genes annotated directly (5):
- alka (alkaliphile): enables, IEA
- CG8916 (uncharacterized protein): contributes to, IBA | enables, IEA
- Grd: enables, IDA PMID:15148245
- Lcch3 (Ligand-gated chloride channel homolog 3): enables, IEA; IBA
- Rdl (Resistant to dieldrin): enables, TAS PMID:12386938; IEA; IBA

GO term: GABA-A receptor activity
Combining with the amino acid gamma-aminobutyric acid (GABA, 4-aminobutyrate) to initiate a change in cell activity. GABA-A receptors function as chloride channels.
Identifier: GO:0004890
Synonyms: ionotropic GABA receptor activity
Parent terms: is a GABA receptor activity
